microRNA set: Ldlr
Species: Mus musculus
Database: miEAA, miRTarBase mature

microRNAs (6):
mmu-miR-1941-5p mmu-miR-19b-3p mmu-miR-223-3p mmu-miR-301b-3p mmu-miR-3090-3p mmu-miR-345-3p
